Organism: Macaca mulatta
Source: Gene Ontology annotations
Aspect: molecular function
Evidence codes: IBA biological aspect of ancestor; IEA electronic annotation

Genes annotated directly (1):
- IDH3A: enables, IEA; IBA

GO term: isocitrate dehydrogenase (NAD+) activity
Catalysis of the reaction: isocitrate + NAD+ = 2-oxoglutarate + CO2 + NADH.
Identifier: GO:0004449
Synonyms: isocitrate dehydrogenase (NAD) activity; isocitrate:NAD+ oxidoreductase (decarboxylating); NAD dependent isocitrate dehydrogenase activity; NAD isocitrate dehydrogenase activity; NAD isocitric dehydrogenase activity; NAD-linked isocitrate dehydrogenase activity
Parent terms: is a isocitrate dehydrogenase [NAD(P)+] activity
